Compound: PD139242
Species: Homo sapiens
Database: Probes & Drugs

Targets (4):
- CAVIN4 (caveolae associated protein 4): covalent
- MURB: covalent
- MURE: covalent
- MURD: covalent
